GO term: carnitine:O-acyl-L-carnitine antiporter activity
Species: Homo sapiens
Database: Gene Ontology annotations
Description: Catalysis of the reaction: carnitine (mitochondrial) + O-acyl-L-carnitine (cytoplasm) = carnitine (cytoplasm) + O-acyl-L-carnitine (mitochondrial).
Identifier: GO:0005476
Synonyms: carnitine/acyl carnitine carrier activity; carnitine:acyl carnitine carrier activity; fatty acyl carnitine carrier
Parent terms: is a carnitine transmembrane transporter activity; is a O-acyl-L-carnitine transmembrane transporter activity; is a antiporter activity
Aspect: molecular function
Evidence codes: EXP inferred from experiment; TAS traceable author statement

Genes annotated directly (1):
- SLC25A20 (solute carrier family 25 member 20): enables, EXP PMID:9399886; TAS
